# spermatocyte division

Organism: Danio rerio
Source: Gene Ontology annotations
Aspect: biological process
Evidence codes: IBA biological aspect of ancestor

The meiotic divisions undergone by the primary and secondary spermatocytes to produce haploid spermatids.

Genes annotated directly (1):
- topaz1 (testis and ovary specific TOPAZ 1): involved in, IBA

Identifier: GO:0048137
Synonyms: spermatocyte cell division
Parent terms: is a cell division; part of spermatogenesis
